negative regulation of inhibitory synapse assembly
Sus scrofa, Gene Ontology annotations

Any process that stops, prevents or reduces the frequency, rate or extent of inhibitory synapse assembly.

Identifier: GO:1905703
Synonyms: down regulation of inhibitory synapse assembly; down regulation of inhibitory synapse formation; down-regulation of inhibitory synapse assembly; down-regulation of inhibitory synapse formation; downregulation of inhibitory synapse assembly; downregulation of inhibitory synapse formation
Parent terms: is a negative regulation of synapse assembly; is a regulation of inhibitory synapse assembly
Regulates: negatively regulates inhibitory synapse assembly
Aspect: biological process
Evidence codes: ISS sequence or structural similarity

Genes annotated directly (1):
- CBLN1 (cerebellin 1 precursor): involved in, ISS
